Gene set: HCC1954
Species: Homo sapiens
Database: Harmonizome dataset GDSC Cell Line Gene Expression Profiles
Set type: cell line
Association: gene-cell line associations by differential expression of gene across cell lines
Measurement: gene expression by microarray

High expression (151):
GSDMB, STARD3, MEAK7, STX16, BRD9, EMC2, UIMC1, FOXK2, GRB7, PUM3, STK3, KCTD15, TCAP, PGAP3, INTS8, TRPV6, KLK5, NDUFS6, SRP19, RCL1, CEP72, KLK8, TANC2, EXOC3, CALB2,
ITPA, CDK16, TNNI2, HACD2, CDC37L1, TTLL4, PEX11A, TMEM165, ASIC3, FLAD1, ERBB2, TMED7, OXR1, ERMP1, CASK, GTPBP2, UBE3C, SOS1, DGCR2, KCNN4, KLHL2, TACO1, SYT12, SLC35A2, KHNYN,
RARRES1, MPHOSPH6, MAPK9, NSD1, YRDC, LSR, GRTP1, DCAF4, SLC31A1, MTERF3, PCK2, SLC9A8, POLDIP2, CCNJL, CEBPG, SNAP29, CCDC47, CELSR2, PLIN1, ARL4D, BCL3, KLK6, NSFL1C, OAZ3, FBXO9,
WDR45B, RGL2, NPEPL1, RANBP6, POLR3C, LTBR, ZNF74, ALDH3B2, UBAP1, TNFRSF1A, TRIP13, TMC5, CYB561, LBP, CLDN8, MLF2, TPBG, GCLC, EGLN2, KRT15, INHBB, NUBPL, PECAM1, TWF1, PLAC1,
GAREM1, MGAT1, INTS6, GCLM, MID1IP1, TLR5, ITPR3, PPM1F, TSKU, BCL2L2, KRT81, CX3CL1, FEM1C, YTHDC2, DEFB1, IQSEC2, MRPS10, BICRA, SMOX, MIA2, TMEM87A, CDC42EP4, AVL9, GGT5, KCNS3,
SEMA3F, VLDLR, MC1R, COQ4, CPD, ZNF750, KRT10, FGF21, TRIB1, PTPRF, TMEM184C, GCNT2, MPP3, TRAPPC6A, FHOD1, RXFP3, LTB4R, ITIH4, ANGPTL4, KRT16, IER2, S100A9, STEAP4, ATMIN, MTFR1,
GFPT1

Low expression (181):
ANP32E, NPM3, C2CD5, SIVA1, ATOX1, RECQL, XAB2, DSE, CRNKL1, SALL2, ICOSLG, ERGIC3, TPMT, ZMYM6, TPK1, MPP1, COL4A3, PFDN5, HCFC2, FSTL3, CMAS, RIN3, NDRG3, GOLT1B, MAPRE2,
MAP3K2, MXD4, TOE1, BLOC1S1, SPRR1B, MDK, SUMO1, ZNF516, AHCY, CPNE1, MICB, SLC25A3, MLLT10, NUP98, NAP1L1, SLC39A9, SARM1, MAGED1, ECHDC1, TLE4, ALOX5AP, ATF2, VPS50, HSD17B4, P4HTM,
AIP, MPHOSPH9, NRGN, OPRL1, ATP8B2, STX2, APOLD1, SPN, YARS2, ESD, LOC642236, ACAA2, ZNF426, ENTPD1, AP1S2, MYBL1, FAABTP, SRSF9, NAP1L2, EXTL2, HDAC1, JRK, NDUFB3, SPINK2, MDH1,
ZDHHC6, PLA2G4C, ST3GAL6, CYFIP2, PDE8B, KCTD7, PRUNE2, IGBP1, ANKH, WDR77, SCN11A, CAPN9, CTNNAL1, NOL10, GRK4, PRDM5, SACS, TRPM3, MED21, DYNLRB1, MSX1, PIK3CD, LOC390998, WDR47, IFT81,
NNT, RPS15, LCMT2, TFCP2, PLXDC1, MSLN, TM7SF3, HCRT, IL2RB, PMEL, TTC23, TRO, JAKMIP2, HIRIP3, ZDHHC4, LEMD3, MED16, ASH2L, ABCB7, SH2B3, RNF17, LZTS1, RPS9, DZIP3, PGAP1,
NPFF, CISD1, TCF4, NME4, SPOP, SCCPDH, MIP, GSTP1, MGAT2, SERPINI1, NPTX1, FADS1, DIO2, PDE10A, ECI2, ASB4, NDUFA5, H2AC13, ATP2B2, PRIM1, KCNJ3, SLC2A6, IFNA7, KHDRBS1, HSD17B11,
GNPTAB, SNX5, CREBL2, RASSF8, BASP1, THBS4, HOXB5, RAN, MFAP5, ATP5MC2, MYL6B, FBXO2, UBE3B, CHST5, LOX, HINFP, DNM1L, TUBA1A, SULT1B1, CD320, SLC29A1, OMG, H1-3, CYP2C8, CHPT1,
MGC40069, FAM168A, ST13, RBX1, TBX10, PUS3
